Gene set: positive regulation of bone mineralization
Species: Homo sapiens
Database: Harmonizome dataset GO Biological Process Annotations 2025
Description: Any process that activates or increases the frequency, rate or extent of bone mineralization. (Gene Ontology, GO_0030501)
Link: http://amigo.geneontology.org/amigo/term/GO:0030501
Set type: biological process
Association: gene-biological process associations from curated gene annotations
Measurement: association by literature curation

Genes (39):
- ACVR1 (activin A receptor type 1)
- ACVR2A (activin A receptor type 2A)
- ACVR2B (activin A receptor type 2B)
- ADGRV1 (adhesion G protein-coupled receptor V1)
- ALOX5 (arachidonate 5-lipoxygenase)
- ANO6 (anoctamin 6)
- ATP2B1 (ATPase plasma membrane Ca2+ transporting 1)
- ATRAID (all-trans retinoic acid induced differentiation factor)
- BMP2 (bone morphogenetic protein 2)
- BMP4 (bone morphogenetic protein 4)
- BMP6 (bone morphogenetic protein 6)
- BMP7 (bone morphogenetic protein 7)
- BMPR1A (bone morphogenetic protein receptor type 1A)
- BMPR1B (bone morphogenetic protein receptor type 1B)
- BMPR2 (bone morphogenetic protein receptor type 2)
- FBN2 (fibrillin 2)
- FZD9 (frizzled class receptor 9)
- GPM6B (glycoprotein M6B)
- ISG15 (ISG15 ubiquitin like modifier)
- KL (klotho)
- LTF (lactotransferrin)
- MEF2C (myocyte enhancer factor 2C)
- NELL1 (neural EGFL like 1)
- OSR1 (odd-skipped related transcription factor 1)
- OSR2 (odd-skipped related transciption factor 2)
- P2RX7 (purinergic receptor P2X 7)
- PKDCC (protein kinase domain containing, cytoplasmic)
- PPP3CA (protein phosphatase 3 catalytic subunit alpha)
- PTN (pleiotrophin)
- PTRH2 (peptidyl-tRNA hydrolase 2)
- RXRA (retinoid X receptor alpha)
- RXRB (retinoid X receptor beta)
- SLC20A2 (solute carrier family 20 member 2)
- SLC8A1 (solute carrier family 8 member A1)
- TENT5A (terminal nucleotidyltransferase 5A)
- TFAP2A (transcription factor AP-2 alpha)
- TMEM119 (transmembrane protein 119)
- VDR (vitamin D receptor)
- WNT4 (Wnt family member 4)
